Organism: Homo sapiens
Source: KEA3, GTEx.coexp library
Content: genes co-expressed with the kinase across GTEx samples

Co-expressed genes (300):
ABRA, ACTA1, ACTN3, ACVR2B-AS1, ADSL, ADSS1, AGL, AIMP2, ALPK3, AMPD1, ANKRD23, ANKRD39, ANO5, APOBEC2, ART1, ART3, ASB10, ASB11, ASB12, ASB14, ASB15, ASB16, ASB2, ASB5, ASB8,
ATP1B4, ATP2A1, ATP2A1-AS1, BEST3, BIN1, BRF2, BTBD1, C10orf71, C15orf61, C19orf47, C22orf39, CA3, CACNA1S, CACNA2D1, CACNB1, CACNG1, CACNG6, CAND2, CAP2, CAPN3, CASQ1, CAV3, CAVIN4, CCDC28B, CCDC43,
CDNF, CEP85, CFAP61, CHCHD3, CHRNA10, CHRNB1, CIROZ, CKM, CLCN1, CLIC5, CLTCL1, CMYA5, COQ8A, CTDNEP1, CUL4A, CUL5, CUTC, CYB5R1, DCAF6, DDIT4L, DEPTOR, DNASE1L1, DUSP13B, DUSP26, DUSP28,
DUSP29, ECPAS, EGLN1, EMC6, ENDOG, ENO3, EPM2A, EYA4, FBP2, FEM1A, FGF6, FHL3, FITM1, FKBP3, FSD2, FTCDNL1, FXR1, GADL1, GAMT, GMPR, GNPAT, GYS1, HEXIM2, HIF1AN, HJV,
HOMER3-AS1, HYAL4, IDI2, IP6K3, ITIH6, JPH1, JSRP1, KBTBD12, KBTBD13, KCNA7, KCNJ11, KEAP1, KLHL33, KLHL34, KLHL38, KLHL40, KLHL41, KPNA1, KPNA3, KPNA4, LBX1, LGR5, LINC01563, LINC01634, LINC01854,
LINC02308, LINC02541, LINGO4, LMO1, LMOD3, LRRC14B, LRRC2, LRRC20, LRRC30, LRRC38, LRRC39, LSMEM1, MACROD1, MAFA, MAMSTR, MAPK12, MEMO1, MIR1-1HG, MNAT1, MRLN, MRPL14, MSS51, MTLN, MYADML2, MYBPC1,
MYBPC2, MYF5, MYF6, MYL1, MYL11, MYL6B, MYLK2, MYO18A, MYO18B, MYOD1, MYOT, MYOZ1, MYOZ3, MYPN, NEB, NEU3, NIPSNAP2, NRAP, NT5C1A, NXPE3, OBSCN, OPTN, OSBPL11, P2RX6, P2RY2,
PACSIN3, PAX7, PCBD2, PCNT, PDCD2L, PDLIM3, PERM1, PFKM, PGM1, PGPEP1L, PHKA1, PHKB, PHKG1, PHTF2, PHYH, PITX2, PITX3, PKIA, PLCD4, PLEKHF1, POPDC1-AS1, POPDC3, PPDPFL, PPP1R27, PPP1R3A,
PPP2R3A, PPP3CC, PRECSIT, PRKAG3, PRKAR2A, PROB1, PRPH2, PRSS56, PTGES3L, PYGM, PYGO1, RAB12, RAD23A, RAPSN, RASA4, RASA4B, RBM24, RGS9BP, RHOBTB1, RNF123, RNFT1-DT, RPL3L, RPP14, RPP25L, RPUSD4,
RRAGD, RTN2, RWDD2B, RYR1, SAMM50, SCHIP1, SCN4A, SEMA6C, SGCA, SH3BGR, SIX1, SIX4, SLC29A2, SLC36A2, SLC8A3, SLN, SMTNL1, SMTNL2, SMYD1, SOX9-AS1, SPTB, SRPK3, SRRD, STAC3, STK25,
STRIT1, SYNC, SYPL2, TADA2B, TAF12-DT, TAL2, TBX1, TCEA3, TEAD4, TMEM11, TMEM143, TMEM233, TMEM38A, TMEM38B, TMOD4, TNNC2, TNNI1, TNNI2, TNNT1, TNNT3, TOB1-AS1, TPM3, TRDN, TRIM52-AS1, TRIM54,
TRIM72, TRPT1, TTN, TXLNB, UBAC1, UBE2D1, UBE2D4, UBE2G1, UBR3, UCP3, USF3, USO1, USP13, USP38, UTP11, VDAC3, VGLL2, VHRT, WWP1, XIRP2, XPO4, YIPF7, ZNF106, ZNF784, ZYG11B

Kinase: PRKCQ (protein kinase C theta)
